Gene list: Chronic Lung Injury
Species: Homo sapiens
Database: Enrichr library DisGeNET
Set type: genes associated with a disease
Resource: https://www.disgenet.org

Genes (26):
SIRT1, AHR, TNFRSF1A, TNF, TNC, PDGFD, CCL2, FGF7, CFTR, NTRK1, CCL3, CCL4, IL6, SFTPA2, ELF3, SOD1, SFTPA1, AICDA, MMP12, MME, CYP1A2, TLR4, CYP1A1, TGFA, NGF,
HMOX1
